Organism: Rattus norvegicus
Source: Gene Ontology annotations
Aspect: biological process
Evidence codes: IEA electronic annotation; ISO sequence orthology; ISS sequence or structural similarity

Genes annotated directly (5):
- Nfatc3 (nuclear factor of activated T-cells 3): involved in, ISS; ISO
- Edn1 (endothelin 1): involved in, IEA; ISO
- Mdk (midkine): involved in, ISS; IEA; ISO
- Akt3 (AKT serine/threonine kinase 3): involved in, ISO
- Rtn4 (reticulon 4): involved in, ISO

Further genes annotated to more specific terms (4):
Notch4, Efnb2, Ephb4, Notch1

GO term: positive regulation of artery morphogenesis
Any process that activates or increases the frequency, rate or extent of artery morphogenesis.
Identifier: GO:1905653
Synonyms: positive regulation of arterial morphogenesis; positive regulation of arteriogenesis; up regulation of arterial morphogenesis; up regulation of arteriogenesis; up regulation of artery morphogenesis; up-regulation of arterial morphogenesis
Parent terms: is a positive regulation of developmental process; is a regulation of artery morphogenesis
Regulates: positively regulates artery morphogenesis
Child terms with annotated genes: positive regulation of aorta morphogenesis (4)
